Transcription factor: RXRB (retinoid X receptor beta)
Species: Homo sapiens
Database: DoRothEA, low-confidence levels D and E
Confidence scale: A (highest, curated) to E (lowest, predicted from motifs or co-expression)

Confidence D, positive mode of regulation (11):
CYP27A1, PLIN5, APOA5, CPT1C, SLC27A1, LRP1, CBX4, SORBS1, ABCG1, GPRC5A, ANGPTL4
